# mediator complex

Organism: Mus musculus
Source: miEAA, miRPathDB GO Cellular component mature

microRNAs (3):
mmu-miR-135a-5p mmu-miR-135b-5p mmu-miR-532-5p
